SIX2 (SIX homeobox 2)
Homo sapiens, ChEA3 tissue library, other lower GI

Content: genes co-expressed with the factor in samples of this tissue

Co-expressed genes (300):
CTD-2651B20.2 RPL37P6 RP11-571F15.3 PCDHB7 IPO7P1 EIF3LP3 UBE2NP1 RP11-651P23.2 NAP1L1P1 ACTG1P24 BDP1P SYNGR4 RP11-621K7.1 SNCB CDC27P1 AC007325.3 AC023491.1 NT5C3AP1 OR10H4 RP11-304C12.4 ACTG1P19 RPS27P12 CYP4F32P GARIN3 RP11-745I13.1
RPL5P2 SOD1P2 RP11-889L3.4 ABHD17AP3 RP11-325E14.5 RPL26P31 VDAC3P1 RPL21P7 LY6G6C LDHAP5 PRADC1P1 ELANE COX6A1P2 FAM53A CTD-2006C1.10 DNAJC19P5 H2AC3P RP5-860F19.8 PBX2P1 RP11-229M1.2 RP11-436J20.1 YBX1P4 GAPDHP31 HMGB1P9 NPM1P38
RP11-348H3.2 CIAPIN1P RP5-933K21.2 RLN1 CTC-444N24.9 RP11-179H18.5 RP11-355O1.7 RPS2P4 RPL7P34 RP11-452K12.6 RPS15AP11 AC093107.7 FAM8A6P YBX1P1 WASH4P CRISP1 RP11-402J6.3 RPL37P23 IGHVII-20-3 TUBBP9 EIF4A1P13 AC079250.1 RP11-20O24.1 RP11-342F17.1 APOL3
FAM86GP POU5F1P6 RPL21P18 RP11-389O22.5 OR52T1P CLEC3B RP11-209A2.1 LGI4 EFHD1 BRINP1 RP11-44N12.4 CTD-2090I13.3 ARPC4-TTLL3 GASK1A ARMC10P1 RP11-26H16.1 MGARP RP11-20L24.1 AC091493.1 RFTN1P1 RPL7P16 OSR2 RPL7AP14 HMGA1P2 RP11-92K2.2
RP11-446H18.1 RIMBP3B RPL7P41 RP11-113A11.1 ADRA2C GPR153 SRRM3 RP11-253E3.1 TACC1P1 HS3ST6 ACTBP7 L34079.2 RP11-244F12.1 TCEAL1 FXYD5 FAM178B RPS4XP1 RP11-439L8.2 PALM RP11-571F15.2 RPS2P1 PDE4A RP11-281O15.5 RP1-130H16.18 NUTM2HP
CXCL9 RPS7P3 ENHO RP11-635N19.2 F8A1 RARG ATP6V1B1 SIT1 RP11-4M23.4 KCNK3 CCDC184 NAB2 MTND4P32 SSC5D SLC6A10P DCTD NUMBL S100A6 KCNH1 RPL13AP2 NPM1P14 APBB1 KCNK7 SCN1B RPL31P49
FXYD1 RPL12P44 RP11-685B14.3 AC003002.6 RPS2P55 GRID1 ITGB1BP1 KCNIP3 GFM1 RP11-324J13.1 RPL5P11 TMPRSS9 CLIP3 RPL37P25 RP11-435P24.2 CYP46A4P PTPRU IGLV3-26 IGKV1OR2-3 UQCRC2P1 TTLL1 SMTNL2 CTD-2207O23.12 TMEM59L TRBV13
DAXX INPP1 RPS18P6 MYH16 IGHV7-27 CH17-212P11.5 ZNF733P S100A2 MYBPC2 RPL4P4 RP11-448G4.2 TMEM109 AC007279.2 FAM43B S100A3 EIF3KP2 CSDC2 RCVRN C8orf44-SGK3 GCKR IGHV1OR15-4 RP11-361C13.1 TRBV10-2 GPBAR1 HAND2
TWIST2 CFC1 NR2F1 ATP6V1E2 FCGR2A RAB3IL1 SLC2A6 NPM1P29 UBBP1 EDARADD KCNAB3 ZP4 TCF7L2 TCEAL3 ASPHD1 GTF2IRD1P1 PENK RP11-254B13.4 RP11-730A19.7 SH2D7 BRSK1 TRIM47 TRIM11 KB-1562D12.3 VASN
CXXC5 AC103563.2 MAP7D3 IGFBP6 YWHABP2 RP11-29H23.6 EBF4 CCL1 CAVIN3 C2 RPS2P35 SHISA4 PRDM8 RP11-231P20.6 IGHV1-17 RPL13AP17 PLEKHA4 WNT5B KRI1 TRAV21 RP11-219G10.1 STAR AL772307.1 RP11-822E23.6 CFD
NRXN2 TRIM46 ROM1 GAPDHP74 SLC15A3 RP11-392P7.1 AIM2 KY VDAC1P13 UBQLN4 SLC2A8 OR5B12 RPS13P2 CENPCP1 TCEAL4 NACAD PTN NR1D1 AC020983.5 RP11-613M10.8 PLPP3 RGS16 BRCC3P1 RPL10AP3 MORF4
SERPINF1 RPL10AP2 STMN3 PDLIM4 APOD IP6K3 RDH11 S100A4 MIA APOE RP11-259P15.3 HOXA3 SRIP3 ZBTB16 RP13-582O9.6 ANKRD20A7P RP11-665C16.8 ACTBP11 EMP3 CYP21A2 TLE4 RASSF1 LBX1 RPS20P10 GLIS2
